# RFX7 (regulatory factor X7)

Organism: Homo sapiens
Source: ChEA3 tissue library, brain
Content: genes co-expressed with the factor in samples of this tissue

Co-expressed genes (300):
USP34, EIF4G2, MAML2, CEP170, OR51K1P, SMAD2, CTNND1, HMGCS1, TET2, VANGL2, LRRN1, ZBTB33, ZNF507, ZNF532, PTPRG, DYRK2, FNBP1L, KLF8P1, TAOK1, ZNF292, TOP2B, KIAA1549, ROBO1, ZMYM2, PPIP5K2,
POGZ, OR2V2, PPP1R15B, NREP, ZBTB10, ZNF317, REV3L, PGAP1, CEP295, DLG5, AFDN, PTP4A1, CXADR, FZD3, CHD9, JMJD1C, AFF4, RP4-592A1.4, AGO4, GSK3B, USP9X, MEX3C, OGA, XPR1, NLGN4X,
WSB1, OR4E2, ZKSCAN8, LRP8, GU182353.1, TANC2, PHIP, RBM12, CRYGFP, DDX3X, SRGAP2B, RP11-115A15.4, CRIP1P4, TACR3, ZNF462, PBX1, MTCO1P7, ZSWIM6, CSNK1A1, MTRNR2L6, CLASP1, MIB1, LRP6, AGO3, DNAH5,
RFX3, DDX17, ALG10B, CCDC186, FOXG1, XPO1, SEH1L, LYPD2, HNRNPA0, SEMA6A, PGAM1P13, PANK3, AKAP13, SOX9, WTAP, SMCHD1, GSE1, AKR1B15, ANKRD50, ARK2N, SAR1B, PPP2R5E, RAPH1, CBX5, ALMS1,
ZNF451, DDX5, ZNF518A, BNIP3L, SMG1, TNPO1, PTPN12, MED13, SOS2, TEAD1, MOB1A, SBF2, IGF1R, CBL, ADNP, CCDC82, SACS, QSER1, HTN1, NHSL1, MT-CYB, PRKD3, RP11-219H23.2, ARL10, DCTN4,
SEPTIN11, LDHAL6CP, CHD1, TTC3, DCAF5, LRP12, ZNF638, PTPRS, TIA1, TCF4, SLC38A2, CCDC14, UBA6, AL031664.1, SCYL2, RP11-829H16.5, MYEF2, TRIM24, DOCK7, APOL4, MRPL42, ETNK1, FAT1, LCORL, ZNF654,
ZNF644, MARCKS, FSIP2, FRMD4A, SPEN, GNAI3, ANTXR1, DNAJC10, CASK, RESF1, DHX15, FBXW2, PPP1R12A, ZNF445, STARD4, PCMTD2, HIF1A, LCOR, TRIB2, YWHAZ, TSC22D2, KMT2E, SP3, RIMKLB, SIAH1P1,
EPM2AIP1, SPMAP2, BMPR1A, CD46, ST8SIA2, TIGD1, KDM5B, SMARCAD1, UHRF2, DDX6, ZNF8, ZNF697, SRGAP2C, ZDHHC15, STMN1, RBPJ, KMT2C, SETD2, SETD5, KIF20B, ZBTB41, TMF1, UBE2H, AQR, THOC1,
FBXO11, PUS7L, SYNE2, FNDC3B, SSBP2, ABI2, TNKS, EIF4E, ORC4, UBE3A, PAPOLA, RSPRY1, WDR26, FBXO30, ARID1A, EP300, DYNAP, ARID2, TEX35, RALGAPB, MBTD1, RGMB, AP3M1, NHLRC2, GPATCH2L,
GAREM1, AL022397.1, APAF1, RAP2C, LINC02898, SFT2D2, SLC25A36, PLXNA4, DCHS1, MAP1B, DPYSL3, CLK1, H2BW2, UBE4A, SNRPGP10, RMDN2, SALL2, SLC38A1, PARP15, AHCTF1, ZNF827, IBTK, ZNF146, ELMOD2, SF3B1,
ZSCAN30, FAT4, KRT76, LRCH2, GNG2, MTCYBP15, TAB2, METTL3, ASTN2, ZBED5, IL17RD, MOXD1, ROBO2, CKAP5, RP11-153M7.3, BCL9, EDEM3, SETBP1, ZNF417, RNF38, TMEM33, ATOSA, NF1, AP000860.2, SPRY1,
OGT, BTAF1, BIRC6, TNKS2, GAPT, RDX, PCM1, RC3H2, N4BP2, SOX5, CPLANE1, DCAF10, POTEC, RP11-572P18.1, MTND4P15, TMEM182, AGO2, UBR4, ACSM2A, ZNF117, AL023806.1, EFHC1, RAD21, RHOJ, ROCK1
